Organism: Homo sapiens
Source: Enrichr library Rummagene signatures
Set type: gene sets mined from supplementary tables of open-access papers
Resource: https://rummagene.com/

Labelled down (19):
ARID1A, CBX3, GATAD2A, H1-2, H1-4, H2AC25, HAT1, HMGB1, L3MBTL2, NCAPD3, RAD54B, SET, SETSIP, SIRT6, SMARCAD1, SMARCD1, SS18, TRIM24, TRIM28

Gene set: PMC3564263-msb201265-s7.xls-Down-regulated genes-Chromatin Architecture
Study: PMC3564263
